autosomal dominant Robinow syndrome 3
Xenopus laevis, Alliance of Genome Resources disease annotations

A Robinow syndrome characterized by autosomal dominant inheritance of mesomelia, genital hypoplasia, and distinctive facial features comprising frontal bossing, prominent eyes, and a depressed nasal bridge that has material basis in heterozygous mutation in the DVL3 gene on chromosome 3q27.

Identifier: DOID:0060767
Synonyms: DRS3; DVL3-RELATED CONDITION
Parent terms: is a autosomal dominant disease; is a Robinow syndrome
Evidence codes: IEA electronic annotation

Associated genes (2):
- dvl3.L (dishevelled segment polarity protein 3 L homeolog): implicated via orthology, IEA based on DVL3 (Hsa)
- dvl3.S (dishevelled segment polarity protein 3 S homeolog): implicated via orthology, IEA based on DVL3 (Hsa)
